Increased circulating gonadotropin level
Homo sapiens, Enrichr library DisGeNET

Set type: genes associated with a disease
Resource: https://www.disgenet.org

Genes (27):
- BMP15 (bone morphogenetic protein 15)
- CFTR (CF transmembrane conductance regulator)
- DHH (desert hedgehog signaling molecule)
- ESR1 (estrogen receptor 1)
- FMR1 (fragile X messenger ribonucleoprotein 1)
- FOXL2 (forkhead box L2)
- FSHR (follicle stimulating hormone receptor)
- HFM1 (helicase for meiosis 1)
- HSD17B4 (hydroxysteroid 17-beta dehydrogenase 4)
- KLHL10 (kelch like family member 10)
- LHCGR (luteinizing hormone/choriogonadotropin receptor)
- MEIOB (meiosis specific with OB-fold)
- NANOS1 (nanos C2HC-type zinc finger 1)
- NR5A1 (nuclear receptor subfamily 5 group A member 1)
- NUP107 (nucleoporin 107)
- PSMC3IP (PSMC3 interacting protein)
- SOHLH1 (spermatogenesis and oogenesis specific basic helix-loop-helix 1)
- SPIDR (scaffold protein involved in DNA repair)
- SRY (sex determining region Y)
- STAG3 (STAG3 cohesin complex component)
- SYCE1 (synaptonemal complex central element protein 1)
- SYCP3 (synaptonemal complex protein 3)
- TAF4B (TATA-box binding protein associated factor 4b)
- TDRD9 (tudor domain containing 9)
- TEX11 (testis expressed 11)
- WT1 (WT1 transcription factor)
- ZMYND15 (zinc finger MYND-type containing 15)
